# GO0008023 transcription elongation factor complex

Organism: Mus musculus
Source: miEAA, miRWalk GO mature

microRNAs (7):
mmu-miR-425-5p, mmu-miR-149-5p, mmu-let-7b-5p, mmu-miR-297a-5p, mmu-miR-17-5p, mmu-miR-26a-5p, mmu-miR-19b-3p
